Set: SM(d18:0/14:0)
Species: Homo sapiens
Database: Harmonizome dataset HMDB Metabolites of Enzymes
Link: http://www.hmdb.ca/metabolites/HMDB12085
Set type: metabolite
Association: protein-metabolite associations by manual literature curation
Measurement: association by literature curation

Genes (48):
PIGG, CD1B, PLEKHA8P1, PIGV, SMPD2, PIGQ, PLEKHA8, GBGT1, CD1C, PIGO, PIGT, PIGL, SMPD4, PIGW, GPAA1, PIGS, PIGX, SMPD3, GBA2, PIGA, LBP, CD1E, GLTPD2, B3GALT5, NPC2,
PIGB, SAMD8, PIGC, PSAP, GLTP, ENPP7, B3GNT5, GM2A, PIGH, PIGP, PIGN, CPTP, PIGM, CD1D, PIGY, PLCD3, PIGZ, PIGU, B3GAT1, SMPD1, CD1A, PIGF, PIGK
